susceptibility to natural killer cell mediated cytotoxicity
Bos taurus, Gene Ontology annotations

The process of causing a cell to become susceptible to natural killer cell mediated cytotoxicity.

Identifier: GO:0042271
Synonyms: susceptibility to natural killer cell mediated cell death; susceptibility to natural killer cell mediated cell killing; susceptibility to NK cell mediated cell death; susceptibility to NK cell mediated cell killing; susceptibility to NK cell mediated cytolysis; susceptibility to NK cell mediated cytotoxicity
Parent terms: is a positive regulation of natural killer cell mediated cytotoxicity
Aspect: biological process
Evidence codes: IEA electronic annotation

Genes annotated directly (1):
- NECTIN2 (nectin cell adhesion molecule 2): involved in, IEA
